Phenotype: auditory epithelial support cell
Species: Danio rerio
Database: ZFIN single-gene phenotypes, by affected structure or process
Description: A non-sensory cell that extends from the basement membrane to the apical surface of the auditory epithelium and provides support for auditory hair cells.
Identifier: ZFA:0005244
Synonyms: auditory support cell
Parent terms: is a cell
Aspect: zebrafish anatomy

Genes whose perturbation gives this phenotype (1):
- mib1 (MIB E3 ubiquitin protein ligase 1): (absent) mib1<ta52b/ta52b> ZDB-PUB-990105-2
